negative regulation of the force of heart contraction by chemical signal
Gallus gallus, Gene Ontology annotations

Any process which decreases the force of heart muscle contraction mediated by chemical signaling, hormonal, autocrine or paracrine.

Identifier: GO:0003108
Parent terms: is a regulation of the force of heart contraction by chemical signal; is a negative regulation of heart contraction
Aspect: biological process
Evidence codes: IEA electronic annotation

Genes annotated directly (1):
- GRK2 (G protein-coupled receptor kinase 2): involved in, IEA
